GO term: regulation of fungal-type cell wall (1->3)-alpha-glucan biosynthetic process
Species: Nakaseomyces glabratus CBS 138
Database: Gene Ontology annotations
Description: Any process that modulates the frequency, rate or extent of the chemical reactions and pathways resulting in the formation of (1->3)-alpha glucans, compounds composed of glucose residues linked by (1->3)-alpha-D-glucosidic bonds, found in fungal-type cell walls, including those of ascospores.
Identifier: GO:0070610
Synonyms: regulation of fungal type cell wall 1,3-alpha-glucan biosynthetic process; regulation of fungal-type cell wall 1,3-alpha-glucan anabolism; regulation of fungal-type cell wall 1,3-alpha-glucan biosynthesis; regulation of fungal-type cell wall 1,3-alpha-glucan formation; regulation of fungal-type cell wall 1,3-alpha-glucan synthesis; regulation of fungal-type cell wall alpha-1,3-glucan anabolism
Parent terms: is a regulation of fungal-type cell wall biogenesis; is a regulation of cell wall (1->3)-alpha-glucan biosynthetic process
Regulates: regulates fungal-type cell wall (1->3)-alpha-glucan biosynthetic process
Aspect: biological process
Evidence codes: IEA electronic annotation

Genes annotated directly (3):
- CAGL0J05632g: acts upstream of or within, IEA
- RHO1 (Rho family GTPase RHO1): acts upstream of or within, IEA
- CAGL0M09361g: acts upstream of or within, IEA
